# structural constituent of cytoskeleton

Organism: Macaca mulatta
Source: Gene Ontology annotations
Aspect: molecular function
Evidence codes: IBA biological aspect of ancestor; IEA electronic annotation

The action of a molecule that contributes to the structural integrity of a cytoskeletal structure.

Genes annotated directly (3):
- GFAP (glial fibrillary acidic protein): enables, IEA; IBA
- SYNM (synemin): enables, IEA; IBA
- TUBB (tubulin beta class I): enables, IEA; IBA

Genes annotated directly: enables, IEA (27):
- ACTG1 (actin gamma 1)
- ACTR2 (actin related protein 2)
- ACTR3 (actin related protein 3)
- ADD1 (adducin 1)
- ADD3 (adducin 3)
- ANK3 (ankyrin 3)
- CROCC (ciliary rootlet coiled-coil, rootletin)
- CYLC1 (cylicin 1)
- CYLC2 (cylicin 2)
- KRT16 (keratin 16)
- LOC707215 (tubulin alpha-3 chain)
- MYL9 (myosin light chain 9)
- NEFH (neurofilament heavy chain)
- NEFL (neurofilament light chain)
- SPTA1 (spectrin alpha, erythrocytic 1)
- SPTAN1 (spectrin alpha, non-erythrocytic 1)
- SPTB (spectrin beta, erythrocytic)
- SPTBN1 (spectrin beta, non-erythrocytic 1)
- SPTBN2 (spectrin beta, non-erythrocytic 2)
- TLN1 (talin 1)
- TLN2 (talin 2)
- TUBA1A (tubulin alpha 1a)
- TUBA1B (tubulin alpha 1b)
- TUBA3E (tubulin alpha 3e)
- TUBA4A (tubulin alpha 4a)
- TUBA8 (tubulin alpha 8)
- TUBB4B (tubulin beta 4B class IVb)

Genes annotated directly: enables, IBA; IEA (13):
LOC710110 TUBB6 TUBD1 TUBB4A TUBE1 TUBB2B TUBAL3 EPB41 TUBB3 LMNA A0A1D5QZ85 VIM TUBB1

Genes annotated directly: enables, IBA (16):
- ACTA1 (actin alpha 1, skeletal muscle)
- ACTC1 (actin alpha cardiac muscle 1)
- ACTG2 (actin gamma 2, smooth muscle)
- ACTL11 (actin like 11)
- ACTL9 (actin like 9)
- ACTR10 (actin related protein 10)
- ACTRT1 (actin related protein T1)
- ACTRT2 (actin related protein T2)
- ACTRT3 (actin related protein T3)
- DES (desmin)
- EPB41L2 (erythrocyte membrane protein band 4.1 like 2)
- LMNB1 (lamin B1)
- LMNB2 (lamin B2)
- NEFM (neurofilament medium chain)
- PLEC (plectin)
- PRPH (peripherin)

Further genes annotated to more specific terms (7):
ACTE1 ACTBL2 INA ACTL8 ACTB LOC700393 LOC705671

Identifier: GO:0005200
Parent terms: is a structural molecule activity
Child terms with annotated genes: structural constituent of postsynaptic actin cytoskeleton (7); structural constituent of postsynaptic intermediate filament cytoskeleton (3)
